Disease: Oliver-McFarlane syndrome
Species: Xenopus tropicalis
Database: Alliance of Genome Resources disease annotations
Description: A syndrome characterized by trichomegaly, severe chorioretinal atrophy and multiple pituitary hormone deficiencies that has material basis in homozygous or compound heterozygous mutation in PNPLA6 on 19p13.2.
Identifier: DOID:0111271
Synonyms: congenital trichomegaly, pigmentary retinal degeneration, and short stature; long eyelashes-intellectual disability syndrome; long eyelashes, mental retardation; long eyelashes with mental retardation; OMCS; trichomegaly, pigmentary retina degeneration, dwarfism
Parent terms: is a autosomal recessive disease; is a ptosis; is a retinitis pigmentosa; is a intellectual disability; is a syndrome; is a hypertrichosis; is a Dwarfism; is a Developmental Disabilities
Evidence codes: IEA electronic annotation

Associated genes (2):
- pnpla7 (patatin-like phospholipase domain containing 7): implicated via orthology, IEA based on sws (Dme)
- pnpla6 (patatin like phospholipase domain containing 6): implicated via orthology, IEA based on PNPLA6 (Hsa), sws (Dme)
